# detection of mechanical stimulus involved in sensory perception of pain

Organism: Xenopus laevis
Source: Gene Ontology annotations
Aspect: biological process
Evidence codes: ISS sequence or structural similarity

The series of events involved in the perception of pain in which a mechanical stimulus is received and converted into a molecular signal.

Genes annotated directly (1):
- tmem120a.L (transmembrane protein 120A L homeolog): acts upstream of or within, ISS

Identifier: GO:0050966
Synonyms: perception of pain, detection of mechanical stimulus; perception of pain, sensory detection of mechanical stimulus; perception of pain, sensory transduction of mechanical stimulus; sensory detection of mechanical stimulus during perception of pain; sensory transduction of mechanical stimulus during perception of pain
Parent terms: is a detection of mechanical stimulus involved in sensory perception; part of sensory perception of pain
